Gene-disease associations from all sources, text mining included, DisGeNET
Organism: Homo sapiens

HYPOCALCEMIA, AUTOSOMAL DOMINANT 2: GNA11
HYPOCALCIURIC HYPERCALCEMIA, FAMILIAL, TYPE II (disorder): GNA11
HYPOCALCIURIC HYPERCALCEMIA, FAMILIAL, TYPE III: AP2S1, CALM1, CALM2, CALM3, CASR
HYPOGONADOTROPHIC HYPOGONADISM 5 WITHOUT ANOSMIA: CHD7
HYPOGONADOTROPIC HYPOGONADISM 10 WITH OR WITHOUT ANOSMIA: TAC3
HYPOGONADOTROPIC HYPOGONADISM 10 WITHOUT ANOSMIA: TAC3
HYPOGONADOTROPIC HYPOGONADISM 11 WITH OR WITHOUT ANOSMIA: TACR3
HYPOGONADOTROPIC HYPOGONADISM 13 WITH OR WITHOUT ANOSMIA: KISS1
HYPOGONADOTROPIC HYPOGONADISM 14 WITH OR WITHOUT ANOSMIA: WDR11
HYPOGONADOTROPIC HYPOGONADISM 15 WITH OR WITHOUT ANOSMIA: HS6ST1
HYPOGONADOTROPIC HYPOGONADISM 16 WITH OR WITHOUT ANOSMIA: SEMA3A
HYPOGONADOTROPIC HYPOGONADISM 17 WITH OR WITHOUT ANOSMIA: SPRY4
HYPOGONADOTROPIC HYPOGONADISM 18 WITH ANOSMIA: IL17RD
HYPOGONADOTROPIC HYPOGONADISM 18 WITH ANOSMIA, SUSCEPTIBILITY TO: IL17RD
HYPOGONADOTROPIC HYPOGONADISM 18 WITH OR WITHOUT ANOSMIA: IL17RD
HYPOGONADOTROPIC HYPOGONADISM 19 WITH OR WITHOUT ANOSMIA: DUSP6
HYPOGONADOTROPIC HYPOGONADISM 2 WITH ANOSMIA: FGFR1
HYPOGONADOTROPIC HYPOGONADISM 20 WITH OR WITHOUT ANOSMIA: FGF17
HYPOGONADOTROPIC HYPOGONADISM 20 WITHOUT ANOSMIA: FGF17
HYPOGONADOTROPIC HYPOGONADISM 21 WITH ANOSMIA, SUSCEPTIBILITY TO: FLRT3, MACROD2
HYPOGONADOTROPIC HYPOGONADISM 21 WITH OR WITHOUT ANOSMIA: FLRT3, MACROD2
HYPOGONADOTROPIC HYPOGONADISM 22 WITH ANOSMIA: FEZF1-AS1, FEZF1
HYPOGONADOTROPIC HYPOGONADISM 22 WITH OR WITHOUT ANOSMIA: FEZF1
HYPOGONADOTROPIC HYPOGONADISM 3 WITH OR WITHOUT ANOSMIA: PROKR2
HYPOGONADOTROPIC HYPOGONADISM 3 WITHOUT ANOSMIA: PROKR2
HYPOGONADOTROPIC HYPOGONADISM 4 WITH OR WITHOUT ANOSMIA: PROK2
HYPOGONADOTROPIC HYPOGONADISM 5 WITH OR WITHOUT ANOSMIA: CHD7
HYPOGONADOTROPIC HYPOGONADISM 6 WITH OR WITHOUT ANOSMIA: FGF8, SEC23B
HYPOGONADOTROPIC HYPOGONADISM 8 WITH OR WITHOUT ANOSMIA: KISS1R
HYPOGONADOTROPIC HYPOGONADISM 8 WITHOUT ANOSMIA: KISS1R
HYPOGONADOTROPIC HYPOGONADISM 9 WITH OR WITHOUT ANOSMIA: NSMF
HYPOINSULINEMIC HYPOGLYCEMIA WITH HEMIHYPERTROPHY: AKT2
HYPOMAGNESEMIA 5, RENAL, WITH OR WITHOUT OCULAR INVOLVEMENT: CLDN19
HYPOMAGNESEMIA 6, RENAL: CNNM2
HYPOMAGNESEMIA, SEIZURES, AND MENTAL RETARDATION: CNNM2
HYPOMYELINATION AND CONGENITAL CATARACT: FAM126A
HYPOMYELINATION WITH BRAINSTEM AND SPINAL CORD INVOLVEMENT AND LEG SPASTICITY: DARS1, DARS2
HYPOPARATHYROIDISM-RETARDATION-DYSMORPHISM SYNDROME: TBCE
HYPOPHOSPHATEMIC BONE DISEASE: AKR1B1, FDXR, SMAD4
HYPOPHOSPHATEMIC RICKETS WITH HYPERCALCIURIA, HEREDITARY: SLC34A3, SLC34A1, BGLAP
